Organism: Homo sapiens
Source: miEAA, NPInter mature

microRNAs (1):
- hsa-miR-328-3p

microRNA set: DCDC2
